Organism: Rattus norvegicus
Source: Rat Genome Database disease ontology annotations
Evidence codes: ISO sequence orthology

Genes annotated directly (1):
- Trpv4 (transient receptor potential cation channel, subfamily V, member 4): ISO from CTD; ISO from OMIM; ISO from ClinVar PMID:25741868

Disease: Digital Arthropathy-Brachydactyly, Familial
Identifier: DOID:9006934
Synonyms: FDAB
Parent terms: is a brachydactyly; is a osteoarthritis
